Gene list: PMC9389243-mmc2.xlsx-down U24 Vs I24-Unnamed 1
Species: Homo sapiens
Database: Enrichr library Rummagene signatures
Study: PMC9389243
Set type: gene sets mined from supplementary tables of open-access papers
Resource: https://rummagene.com/

Labelled down (27):
- ACOT1 (acyl-CoA thioesterase 1)
- ACOT2 (acyl-CoA thioesterase 2)
- B2M (beta-2-microglobulin)
- CCL2 (C-C motif chemokine ligand 2)
- CLDN12 (claudin 12)
- CLIC3 (CLIC family member 3)
- CRLF1 (cytokine receptor like factor 1)
- CRYAB (crystallin alpha B)
- CXCL1 (C-X-C motif chemokine ligand 1)
- CXCL2 (C-X-C motif chemokine ligand 2)
- CXCL3 (C-X-C motif chemokine ligand 3)
- EID3 (EP300 interacting inhibitor of differentiation 3)
- IRAK4 (interleukin 1 receptor associated kinase 4)
- KCTD12 (potassium channel tetramerization domain containing 12)
- KLF6 (KLF transcription factor 6)
- MT1X (metallothionein 1X)
- MT2A (metallothionein 2A)
- NABP2 (nucleic acid binding protein 2)
- PDK4 (pyruvate dehydrogenase kinase 4)
- PPAN (peter pan homolog)
- PPAN-P2RY11 (PPAN-P2RY11 readthrough)
- RBM14 (RNA binding motif protein 14)
- RBM14-RBM4 (RBM14-RBM4 readthrough)
- SHISA2 (shisa family member 2)
- TAX1BP3 (Tax1 binding protein 3)
- VAPB (VAMP associated protein B and C)
- ZFP36L1 (ZFP36 like 1 zinc finger CCCH-type)
